# Kidney Afferent Arteriole Endothelial cell - Kidney

Organism: Homo sapiens
Source: Enrichr library HuBMAP ASCTplusB augmented 2022
Set type: marker genes of a cell type
Resource: https://hubmapconsortium.github.io/ccf-asct-reporter/

Genes (105):
FHL5 CLCNKB MGLL THBS1 PDZK1IP1 FXYD2 DCN ME3 SELP MGP ADGRG1 PDGFB CD93 S100A16 MT1E IGFBP3 C7 SPARCL1 PDE1A PLCL1 A2M ADGRF5 RNF152 KCNJ16 NNMT
KRT7 SERPINA1 ECHDC3 GBP3 SERPINE1 XPNPEP2 NRG1 SEPTIN4 EDN1 UGT2B7 LYVE1 ERG MYCT1 DUSP23 FAM107A MMP7 CRHBP FGD5 LDB2 ICAM1 CLEC14A APLNR RNLS STK32B TINAGL1
SNRPN CD34 HFE KDR IRAG1 PARM1 ARHGDIB S100A6 MAN1C1 FRG1CP CRYAB GJA4 ESM1 PTPRB NPR3 TSPAN1 ECSCR FBLN5 CDH5 THSD7A ARHGEF15 TEK MYL9 APOD BGN
SPP1 NOSTRIN ROBO4 IFI44 HKDC1 TM4SF1 EMCN TGM2 SERPINE2 GJA5 CCL2 PAX8 ACVRL1 SVEP1 PDE7B PALMD RAMP3 SYNPO2 VCAM1 ADIRF RNASE1 THY1 DNASE1L3 TNFSF10 TRPM3
C19orf33 PLAAT4 MYOF TM4SF18 PSMB8
